Organism: Danio rerio
Source: Alliance of Genome Resources disease annotations
Evidence codes: IEA electronic annotation

Associated genes (9):
- ugt1b2 (UDP glucuronosyltransferase 1 family, polypeptide B2): implicated via orthology, IEA based on UGT1A1 (Hsa), Ugt1a1 (Rno); IEA based on UGT1A1 (Hsa)
- ugt1b4 (UDP glucuronosyltransferase 1 family, polypeptide B4): implicated via orthology, IEA based on UGT1A1 (Hsa); IEA based on UGT1A1 (Hsa), Ugt1a1 (Rno)
- ugt1a7 (UDP glucuronosyltransferase 1 family, polypeptide A7): implicated via orthology, IEA based on UGT1A1 (Hsa); IEA based on UGT1A1 (Hsa), Ugt1a1 (Rno)
- ugt1a4 (UDP glucuronosyltransferase 1 family, polypeptide A4): implicated via orthology, IEA based on UGT1A1 (Hsa); IEA based on UGT1A1 (Hsa), Ugt1a1 (Rno)
- ugt1b3 (UDP glucuronosyltransferase 1 family, polypeptide B3): implicated via orthology, IEA based on UGT1A1 (Hsa), Ugt1a1 (Rno); IEA based on UGT1A1 (Hsa)
- ugt1b5 (UDP glucuronosyltransferase 1 family, polypeptide B5): implicated via orthology, IEA based on UGT1A1 (Hsa); IEA based on UGT1A1 (Hsa), Ugt1a1 (Rno)
- ugt1b1 (UDP glucuronosyltransferase 1 family, polypeptide B1): implicated via orthology, IEA based on UGT1A1 (Hsa); IEA based on UGT1A1 (Hsa), Ugt1a1 (Rno)
- ugt1a5 (UDP glucuronosyltransferase 1 family, polypeptide A5): implicated via orthology, IEA based on UGT1A1 (Hsa), Ugt1a1 (Rno); IEA based on UGT1A1 (Hsa)
- ugt1b7 (UDP glucuronosyltransferase 1 family, polypeptide B7): implicated via orthology, IEA based on UGT1A1 (Hsa); IEA based on UGT1A1 (Hsa), Ugt1a1 (Rno)

Disease: Crigler-Najjar syndrome
A bilirubin metabolic disorder that involves a build up of bilirubin as bilirubin is not being broken down as a result of a lack or deficiency of the enzyme uridine diphosphate glycosyltransferase (UGT).
Identifier: DOID:3803
Synonyms: bilirubin UDP glucuronyl transferase deficiency; Crigler Najar Syndrome; Crigler-Najjar syndrome, type I; Familial Nonhemolytic Unconjugated Hyperbilirubinemia; Hereditary Unconjugated Hyperbilirubinemia
Parent terms: is a syndrome; is a bilirubin metabolic disorder; is a Hereditary Hyperbilirubinemia
